# membrane bending activity

Organism: Rattus norvegicus
Source: Gene Ontology annotations
Aspect: molecular function
Evidence codes: IEA electronic annotation; ISO sequence orthology; ISS sequence or structural similarity

The activity of bending or deforming a membrane. This activity can occur by multiple mechanisms including the insertion amphipathic domains into one or both leaflets.

Genes annotated directly (4):
- Chmp2a (charged multivesicular body protein 2A): enables, ISO
- Chmp3 (charged multivesicular body protein 3): enables, IEA; ISO
- Opa1 (OPA1, mitochondrial dynamin like GTPase): enables, ISS; ISO
- Ube2m (ubiquitin-conjugating enzyme E2M): enables, ISO

Identifier: GO:0180020
Parent terms: is a molecular_function
